Organism: Homo sapiens
Source: ChEA3, GTEx co-expression library
Content: the 300 genes whose expression follows the factor's most closely across GTEx samples

Co-expressed genes (300):
AMMECR1, SPTLC1, ACAP2, DUSP11, CRYBG1, PTBP3, ZNF714, GNAI3, ZNF675, DAPP1, ZNF431, ARF6, ZBTB33, RCC2, SLC71A2, DGUOK-AS1, ABI1, CDCA4, CAPZA1, NRAS, DCLRE1C, MREG, TMEM154, VPS4B, SF3B3,
TMOD3, RELCH, TMEM68, GM2A, ZUP1, ZDHHC13, SERTAD2, ATP11B, BMAL2, PGM2, TET3, ATP7A, PDS5A, ARL6IP6, KDM2B, GID8, CNOT6, TEC, ZNF681, INCENP, PRDM1, SCEL, PALB2, RAB38, SLC25A43,
ZNF845, TUT7, TDG, SLC35F2, IPPK, ELF1, ZNF770, GRHL1, NPAT, ZNF726, MIS18BP1, CDC42, SREK1IP1, MASTL, PIGN, IKZF2, CPNE3, MTA2, BRWD3, ACTR3, RAD18, TMEM40, C6orf132, RHNO1, WDR26,
ZNF468, GRHL3, MPZL3, EVPL, CRYBG2, NUP50, RNF111, COX10-DT, ZNF296, ZNF66, HOXA1, GPR87, UBXN7, MTMR1, TP53, AQR, PLEKHN1, DGKA, TET2, TMEM79, GNA15, ZBTB24, PPP2R2A, CDC23, VHL,
ZNF562, ATAD5, EPS8L1, LINS1, BCL10, MOB1A, GALNT1, RAP2B, NECTIN4, MBD2, TCF19, SGPP2, PPL, YOD1, GLTP, XXYLT1, ATAD2B, CASP2, TCF20, NCCRP1, AFTPH, SULT2B1, MTPN, FAM91A1, BNIPL,
LYPD3, QSER1, SH3GL1, PRPF40A, FIGNL1, TPRG1, CCDC137, PTK6, MRE11, ZNF317, PGLYRP3, N4BP1, RCOR1, N4BP3, STX6, ZNF217, METTL8, CCDC120, CD82, MAPK6, STK24, MACC1, PMS2, CAPNS2, TCAF2,
SLX4IP, IL18, CDCP1, CARD14, RAB9A, SERPINB2, RAET1E, IL36R, RHOV, RAB11A, IVL, PMAIP1, ZC3HAV1L, SINHCAF, LEO1, TACSTD2, LTB4R2, NIPAL1, ZNF185, SPTY2D1, KLF3, ALG6, C15orf62, PLEKHF2, MAP3K1,
CSTF2, MALT1, LAD1, AFG2B, QTRT2, PKP3, LIN54, IL20RB, MAB21L3, SAMD9, GJB5, OSBPL8, RARG, CEPT1, FBL, BORA, LRBA, RAB25, ENDOU, TOP1, BICD2, HMGCR, REEP4, ZNF416, SLC12A9-AS1,
BARD1, PKN2, ZNF750, SERBP1, EVPLL, ZNF426, MAL2, VAV3, TENT2, TRIM29, SPINK5, SACK1B, RNF222, ZNF800, LINC02178, NMU, ZDHHC5, OXSR1, KLK11, RNF225, MAB21L4, KCTD5, TOPBP1, EFNA4, TRIM16,
CCDC92, PRRC2C, HMGXB4, KDM4A, KLF5, TAF1B, SLC61A1, EPHA1, TTF2, MEAK7, TMTC3, ZNF823, TICRR, TMPRSS11F, ARPC2, NUP205, ZNF654, SACK1H, ZSWIM4, RNF169, RPLP0, ZBED4, DDB2, SERPINB8, MGME1,
CHD8, ZBTB5, CDK12, FRRS1, ESPL1, CERS3, CLCA2, RFC5, VSIG10L, TP63, ZNF107, CD44, RMI2, TMPPE, ZNF724, ETV3, TAF2, HMGA1, HES2, ZBTB11, CTDSPL2, NOD2, FAM135A, ZNF813, S100A14,
RPS2, ERO1A, WDR76, CWH43, LINC00958, TP73, PLD2, ALDH3B2, NEIL3, CLIC3, ZSCAN25, DHX15, GTF3C2, CNFN, CENPP, IPMK, SERPINB5, ESRP1, RUMY1, TM9SF4, EDAR, CCNF, SOX15, ZNF28, REL

Transcription factor: ZNF430 (zinc finger protein 430)
